# CONTELTINIB

Organism: Homo sapiens
Source: DGIdb

Targets (4):
- ALK (ALK receptor tyrosine kinase): inhibitor; ChEMBL, JAX-CKB
- IGF1R (insulin like growth factor 1 receptor): inhibitor; ChEMBL
- PTK2 (protein tyrosine kinase 2): inhibitor; ChEMBL, GuideToPharmacology
- PTK2B (protein tyrosine kinase 2 beta): inhibitor; ChEMBL, GuideToPharmacology
